# Nol3

Organism: Mus musculus
Source: miEAA, NPInter mature

microRNAs (7):
mmu-miR-450b-3p, mmu-miR-135a-5p, mmu-miR-483-3p, mmu-miR-875-3p, mmu-miR-135b-5p, mmu-miR-2136, mmu-miR-370-3p
